Organism: Homo sapiens
Source: miEAA, HMDD precursor

microRNAs (14):
- hsa-let-7a-1
- hsa-let-7a-2
- hsa-let-7a-3
- hsa-let-7b
- hsa-let-7c
- hsa-let-7d
- hsa-let-7e
- hsa-let-7f-1
- hsa-let-7f-2
- hsa-let-7g
- hsa-let-7i
- hsa-mir-221
- hsa-mir-222
- hsa-mir-98

microRNA set: Lymphoma, Primary Effusion
